Organism: Mus musculus
Source: Enrichr library MGI Mammalian Phenotype Level 4 2024
Set type: genes associated with a phenotype
Resource: http://www.informatics.jax.org/

Genes (16):
- Psmb11 (proteasome (prosome, macropain) subunit, beta type, 11)
- Trim71 (tripartite motif-containing 71)
- Dnal1 (dynein, axonemal, light chain 1)
- Ptk6 (PTK6 protein tyrosine kinase 6)
- Alkbh1 (alkB homolog 1, histone H2A dioxygenase)
- Cdkn1c (cyclin dependent kinase inhibitor 1C)
- Epcam (epithelial cell adhesion molecule)
- Nkx2-3 (NK2 homeobox 3)
- Ctsd (cathepsin D)
- Ak4 (adenylate kinase 4)
- Clcn3 (chloride channel, voltage-sensitive 3)
- Txnip (thioredoxin interacting protein)
- Bcr (BCR activator of RhoGEF and GTPase)
- Fermt1 (fermitin family member 1)
- Cadps2 (Ca2+-dependent activator protein for secretion 2)
- Inpp5d (inositol polyphosphate-5-phosphatase D)

Set: Abnormal Ileum Morphology MP:0002581
